Organism: Homo sapiens
Source: Enrichr library Rare Diseases AutoRIF Gene Lists
Set type: genes associated with a disease
Resource: https://amp.pharm.mssm.edu/geneshot/

Genes (67):
- ACD (ACD shelterin complex subunit and telomerase recruitment factor)
- ADAMTS20 (ADAM metallopeptidase with thrombospondin type 1 motif 20)
- ADAMTS5 (ADAM metallopeptidase with thrombospondin type 1 motif 5)
- ADAMTS9 (ADAM metallopeptidase with thrombospondin type 1 motif 9)
- BAX (BCL2 associated X, apoptosis regulator)
- BMP2 (bone morphogenetic protein 2)
- CA2 (carbonic anhydrase 2)
- CACNA1C (calcium voltage-gated channel subunit alpha1 C)
- CASP3 (caspase 3)
- CASP8 (caspase 8)
- CASP9 (caspase 9)
- CASQ2 (calsequestrin 2)
- CAV1 (caveolin 1)
- CBL (Cbl proto-oncogene)
- CBS (cystathionine beta-synthase)
- CDA (cytidine deaminase)
- CDAN1 (codanin 1)
- CDK5 (cyclin dependent kinase 5)
- CHIA (chitinase acidic)
- COIL (coilin)
- COL7A1 (collagen type VII alpha 1 chain)
- CREBBP (CREB binding lysine acetyltransferase)
- CRH (corticotropin releasing hormone)
- DAO (D-amino acid oxidase)
- EGFR (epidermal growth factor receptor)
- EP300 (EP300 lysine acetyltransferase)
- ESRP1 (epithelial splicing regulatory protein 1)
- FAS (Fas cell surface death receptor)
- FGF10 (fibroblast growth factor 10)
- FGF19 (fibroblast growth factor 19)
- FGF2 (fibroblast growth factor 2)
- FGF8 (fibroblast growth factor 8)
- FGF9 (fibroblast growth factor 9)
- FGFR1 (fibroblast growth factor receptor 1)
- FGFR2 (fibroblast growth factor receptor 2)
- FGFR3 (fibroblast growth factor receptor 3)
- GAN (gigaxonin)
- GJA1 (gap junction protein alpha 1)
- GLI3 (GLI family zinc finger 3)
- GPC3 (glypican 3)
- HOXC13 (homeobox C13)
- HOXD13 (homeobox D13)
- IKZF1 (IKAROS family zinc finger 1)
- KCNJ2 (potassium inwardly rectifying channel subfamily J member 2)
- KIT (KIT proto-oncogene, receptor tyrosine kinase)
- KRT74 (keratin 74)
- KRT85 (keratin 85)
- LOX (lysyl oxidase)
- LRP4 (LDL receptor related protein 4)
- LRP5 (LDL receptor related protein 5)
- LRP6 (LDL receptor related protein 6)
- MSC (musculin)
- MSX2 (msh homeobox 2)
- OLAH (oleoyl-ACP hydrolase)
- PDE3A (phosphodiesterase 3A)
- PLCG1 (phospholipase C gamma 1)
- ROR2 (ROR family WNT receptor 2)
- RYR1 (ryanodine receptor 1)
- RYR2 (ryanodine receptor 2)
- RYR3 (ryanodine receptor 3)
- SFRP2 (secreted frizzled related protein 2)
- SHH (sonic hedgehog signaling molecule)
- SOST (sclerostin)
- SPRY4 (sprouty RTK signaling antagonist 4)
- STS (steroid sulfatase)
- TG (thyroglobulin)
- TWIST1 (twist family bHLH transcription factor 1)

Set: Syndactyly type 9
